Organism: Drosophila melanogaster
Source: FlyEnrichr library GO Biological Process GeneRIF
Set type: genes linked to the term through PubMed papers that mention both

Genes (13):
Psi, Dsk, Trl, Myc, Tip60, elav, HP1c, cad, 192347, Nelf-E, Tbp, Trf2, Hsp70Aa

Set: transcription initiation from RNA polymerase II promoter (GO:0006367)
